autosomal recessive thrombophilia due to protein S deficiency
Danio rerio, Alliance of Genome Resources disease annotations

A protein S deficiency characterized by thrombosis and secondary hemorrhage usually beginning in early infancy that has material basis in homozygous or compound heterozygous mutation in the PROS1 gene on chromosome 3q11.1.

Identifier: DOID:0111905
Synonyms: autosomal recessive thrombophilia due to congenital protein S deficiency; Hereditary Thrombophilia, due to Protein S Deficiency, Autosomal Recessive; severe hereditary thrombophilia due to congenital protein S deficiency; THPH6
Parent terms: is a autosomal recessive disease; is a protein S deficiency
Evidence codes: IEA electronic annotation

Associated genes (1):
- pros1 (protein S): implicated via orthology, IEA based on PROS1 (Hsa)
